GO term: dorsal/ventral pattern formation, imaginal disc
Species: Drosophila melanogaster
Database: Gene Ontology annotations
Description: The establishment, maintenance and elaboration of the dorsal/ventral axis of the imaginal disc. Imaginal disks are masses of hypodermic cells, carried by the larvae of some insects after leaving the egg, from which masses the wings and legs of the adult are subsequently formed.
Identifier: GO:0007450
Synonyms: dorsal-ventral pattern formation, imaginal disc; dorsoventral pattern formation, imaginal disc
Parent terms: is a imaginal disc pattern formation; is a dorsal/ventral pattern formation
Child terms with annotated genes: dorsal/ventral lineage restriction, imaginal disc (2); wing disc dorsal/ventral pattern formation (54)
Aspect: biological process
Evidence codes: IDA direct assay; IMP mutant phenotype; TAS traceable author statement

Genes annotated directly (6):
- ap (apterous): involved in, TAS PMID:12119094
- Axn (Axin): involved in, IMP PMID:22645652
- Dr (Drop): involved in, IMP PMID:11546743
- fng (fringe): involved in, IDA PMID:7671307
- tsh (teashirt): involved in, IMP PMID:15110046
- wg (wingless): involved in, IMP PMID:8424170

Further genes annotated to more specific terms (52):
- 14-3-3epsilon (14-3-3epsilon)
- AnxB9 (Annexin B9)
- capt (capulet)
- cbt (cabut)
- CG14073 (uncharacterized protein)
- CG1943 (uncharacterized protein)
- CG4477 (uncharacterized protein)
- CG5890 (uncharacterized protein)
- CG8149 (uncharacterized protein)
- CG8369 (uncharacterized protein)
- CG8405 (uncharacterized protein)
- chm (chameau)
- cic (capicua)
- Cow (Carrier of Wingless)
- crb (crumbs)
- dally (division abnormally delayed)
- Delta (delta)
- dlp (dally-like)
- drpr (draper)
- E(spl)mgamma-HLH (Enhancer of split mgamma, helix-loop-helix)
- gammaSnap1 (gamma Soluble NSF attachment protein 1)
- H (Hairless)
- lilli (lilliputian)
- MFS14 (Major Facilitator Superfamily Transporter 14)
- mir-14 (mir-14 stem loop)
- mir-279 (mir-279 stem loop)
- mir-282 (mir-282 stem loop)
- Mpcp2 (Mitochondrial phosphate carrier protein 2)
- Mrp4 (Multidrug resistance protein 4)
- mts (microtubule star)
- N (Notch)
- nmd (no mitochondrial derivative)
- nmo (nemo)
- Notum (notum)
- nuf (nuclear fallout)
- osa (osa)
- Pcif1 (Phosphorylated CTD-interacting factor 1)
- peb (pebbled)
- pnt (pointed)
- Psn (Presenilin)
- Rab7 (Rab7)
- sbb (scribbler)
- shn (schnurri)
- skd (skuld)
- Slh (SLY-1 homologous)
- sno (strawberry notch)
- Su(dx) (Suppressor of deltex)
- Su(H) (Suppressor of Hairless)
- Su(Tpl) (Suppressor of Triplolethal)
- Sulf1 (Sulfated)
- tara (taranis)
- vg (vestigial)
